microRNA set: Gak
Species: Mus musculus
Database: miEAA, NPInter mature

microRNAs (13):
mmu-miR-383-5p, mmu-miR-182-5p, mmu-miR-143-3p, mmu-miR-882, mmu-miR-542-3p, mmu-miR-290a-3p, mmu-miR-695, mmu-miR-455-3p, mmu-miR-185-5p, mmu-miR-3473a, mmu-miR-467a-3p, mmu-miR-292a-3p, mmu-miR-1902
